Flocculus, granular layer
Mus musculus (genes given as human orthologs), Harmonizome dataset Allen Brain Atlas Adult Mouse Brain Tissue Gene Expression Profiles

Set type: tissue
Association: gene-tissue associations by differential expression of gene across tissues
Measurement: gene expression by in situ hybridization

High expression (1466):
SERPINB9 CIRSR ME3 AADACL4 CD28 RIMS1 LRRC26 KY PROKR1 TBX19 SCN10A TRPT1 ANAPC11 MUC6 SH2D4B PSORS1C2 TMEM154 A4GNT YPEL2 PLA2G2D KCTD18 TMC5 PTPRN2 OXGR1 GPR132
TAS1R2 ZER1 CNOT9 SFRP5 SPATA31G1 PLAG1 TRARG1 PATL1 SHPRH STK32B OR51B6 HACL2 AVEN ATN1 TAS2R40 C6orf136 GATA4 TMEM234 ABCA8 SLC25A19 GNPDA1 ADGRF2P ESRP1 DAB1 SH3BP1
HOXB9 SLC25A16 ADCK2 KAT6A ZHX2 SMC6 USP28 GPRC5C ZNHIT6 NMNAT2 C15orf61 ORC2 DEPDC5 NXNL1 CYP4F12 ZC3H4 CXCR5 LY6G6C C1orf116 SH3GL1 RTL4 BCL6 HOXD1 BLK PCBD2
TEX13A WFDC1 SOX6 ANKRD40 PDX1 LOC81691 PIK3C2A PPP6R1 FOSL1 DHDH PLA2G4D GSTM3 PGGT1B ABCA6 SLC25A30 CA7 RARG MS4A13 PCGF1 AKT2 ZFP82 TSLIG3A KCNK18 SERTAD2 FAM117A
TAS2R14 ARRB1 TBX10 BDKRB1 ISX ACKR5 SAXO2 SUSD6 SOS2 AMER3 MTUS1 MED12 FANCG XYLB MUTYH SLC36A3 GALR3 PEX10 CLEC16A PHF10 GJA5 CHST14 RIMKLA CCDC83 DGKK
PHLDB1 PCED1A KLHL3 ZFP36L1 ZNF865 GOLGA1 PBX2 MICAL3 ZNF526 NFIC RNF43 NARS2 SPATC1 ZC3H12B LRRC32 GFY ADA GPBAR1 SYNE1 MICALL1 PIK3R3 PMM2 GATA3 MORC2 CCL13
GTF3C4 BOC MYCT1 VSIG10 RPGRIP1 INTS12 NUMBL CYP20A1 ATG10 TMC3 HHEX FBXL9P INPP5B HOXC5 FOXC1 DRC5 IL25 TERT LMNB2 MYADM CD200R1L WIPF1 GSTM5 RSBN1 CDC37
TP63 STXBP5L STMN2 MARCHF4 TMEM100 MREG ACY3 SON BRD10 CATSPER1 FSD2 TOR3A SYNDIG1L RPSA TAF6 SLC25A44 MTMR9 ING3 KDM6A UPF1 FOXD3 SKI NFE2 UNC119B SFTPA1
SAMD7 MMS19 ZNF717 SAMD14 BARHL2 PPP1R10 SOS1 SLC35D1 COL4A6 TMC8 CYTL1 PHF3 XKR8 BRD2 PAG1 TLE3 COA4 FOXP3 MPV17L2 POU3F4 HIPK1 SCNN1A MAST2 NAGA PODNL1
PXDN SNAI2 NMNAT1 KRT6B P2RY13 POLR2A SAP130 BOLA3 VMAC MEX3A ASB11 GPR33 VASN POLR1B EFNB1 VSIG4 OLR1 SPC24 DDX31 KIF3B ZCCHC8 MIF4GD NCKAP5 DENND10 RASGRP4
SLC22A4 RAB4A LPP CRIP3 RADIL SMPDL3B TBX3 ST8SIA2 USP24 CERCAM SIKE1 ICOS TBC1D7 SMC1B WDSUB1 CRTC2 ASTN2 DVL3 TLL1 LAG3 LEP IL17RD TRIM3 LAMC1 STAG1
TUBGCP4 PYCR1 MESP2 C12orf42 TMEM225 ALKBH4 SLC12A7 MPP7 DDAH2 TEN1 E2F7 SOWAHB LOC728763 FERRY3 LPAR4 GRIN2C TREH YKT6 SPTB SYNPO RHPN2 NABP2 XKR5 NXPH3 RGS3
RAB5C PCDHGA5 GDF2 ONECUT2 PPP1R17 ZIC2 ART4 GLDN COL5A3 SH2D1B BTG1 CPNE3 ARHGEF12 ARHGAP33 SPATA13 PRX ZNF613 TMT1B MZB1 MEI1 MAX ETV4 INSM1 CCDC171 JMJD1C
ZNF560 SSH2 SYVN1 TPST2 SNRK ALPK2 TSPAN9 CHCT1 FBXL20 VWA5B1 RAD9A CDC42EP1 TGIF2 DYNLRB2 RBPJ SVEP1 HEG1 FAM227B ANKRD52 TMEM120A ZNF317 PLA2G2F SOAT1 ZNF598 COMMD7
NOTCH1 CHDH DAB2IP SYNRG HNRNPU IL2RB CORIN APEX2 CHD7 H4C16 DCHS1 ISY1-RAB43 SULT1C3 TMEM145 SIX2 ADAMTS12 CNNM4 PASK PIPOX KCNK10 LPCAT3 TMEM174 ANKDD1B FOXH1 MEX3D
OXSM COX20 ANKLE2 CYP4A22 STOM FNBP1 IL16 PWWP2A NCOA3 TATDN2 SMAGP PLK5 CNKSR3 AMBN NREP GRXCR2 SCN11A XCR1 ESCO2 PCDHGB7 IGLON5 TMEM37 RBM20 FGF6 DMC1
TTC28 KRT4 FGD2 TMEM91 JMJD8 LSMEM1 SP7 FOS LPXN TAS2R46 KIF23 EZR HIPK3 PLA2G5 EOGT MAFB ZNF316 SLC2A1 SPMIP5 MAPKAPK3 TNS4 ZNF710 LNX2 CEP295NL RPH3AL
RCOR2 NFIA TMEM132A ZDHHC6 NOBOX MPPED2 CALML5 EFR3B ZNF23 WSCD2 SRRT CCPG1 FUNDC2 SLCO4A1 BUD13 MYL1 TMEM177 SLC6A17 RPRD2 ARFGAP1 JPH1 MYOD1 MYBPC1 ZNF219 MPV17
GID8 ZBTB46 HERC3 LURAP1 SPHKAP LRRD1 PLA2G2E OR51S1 SRGAP2 TIGD5 TNFRSF17 MPP3 PHLDB2 WHRN MAMDC2 CDK11A RANBP10 PTPRB SRRM4 CBLN3 DUSP5 MYOG DOT1L CYP2U1 C8A
CDH15 RAI2 E2F2 ARAP3 CNOT4 CD300A SLC2A10 PCDHGB4 TAX1BP3 CITED2 TBC1D22B BZW2 TREML1 IL24 CHD2 QRFP RAB39A TIMM44 BATF2 PAGR1 SDHAF3 SPRY1 GDNF STAP2 AMELY
SLC35G1 PLCH2 SLC4A1 UBL7 KRTAP13-2 GPR137C TMEM245 PITPNM1 GORASP2 STK10 FKBP5 ALOX5AP RPS6KA1 SMC3 CCDC28B CDKN1B SPHK2 ATP4A ATXN7L1 SNAI1 BRPF1 NPC2 CFAP206 FABP2 ATP4B
PARP6 PCDHGA8 EPS8L3 SGMS2 PNPLA3 CD226 ELOVL4 PFKFB1 NCOA1 PIK3CA TAS2R38 SMARCAL1 TSPAN8 LHFPL1 KLF5 SLC35D4 SNX24 NFATC4 LCP1 HAND1 TMOD4 TTLL5 PELP1 COMMD3 PIM1
PLA2G7 EIF2AK4 LPAR2 FRS2 SLAMF6 ALG8 RAPGEF3 APOOL RGL3 RPP25L XKR7 ESAM KLRB1 PLXNB2 EPB41L1 BORCS7 MNAT1 NFE2L3 OTOG VKORC1 TRIR FAM219B CD79A SFXN5 CPPED1
MICALL2 CCNI CBLN1 SH2B1 FIZ1 PRKG1 LIMD1 RMND1 KIF16B ZNF502 WDR76 IAPP ZBTB42 PCDHGB6 PPFIA1 DTD2 CBLB SH3RF2 H1-0 SKIC3 PRCC ITPRIPL2 CARD6 TAS2R39 ITGB3BP
ZNF467 DNAJC12 SUZ12 VGLL3 CCDC117 HSPA14 MEAF6 ZDHHC5 SLC9B1 PDE1C COX4I2 A1CF PYCR3 NUP62 CHERP MMP24 PRDM16 PTPN22 DPF2 SERPINA6 PCDHGC3 HELZ DCAF10 IGFBP2 PRKX
ANKK1 FAF1 RBM15B TUT7 KYNU PPP1R15B RGS1 STYK1 ATP1B2 PYGM ZIC1 ITGB2 C1orf21 ASIC1 TNFRSF1A RAB19 FAM107A LRRC39 PRRG1 SOBP PLSCR4 MGAT3 SIK2 ALG3 CCL3L3
PPP1R13B MAN2B2 RBMX CRYZ CTF1 ST3GAL2 MMP8 GUCA1B ELOVL2 GSX2 FCGR1A AMMECR1L GTPBP1 CHGB BNIP5 CCNK ASAH2 ABL1 WFDC2 MSH4 PLEKHG6 HR PPARD OCLN EXOC7
LAP3 MTCH2 DDX46 ITFG2 EXPH5 DOCK5 TRPM3 IGFBP5 TAFA3 LOC100130301 NKAIN1 SSNA1 RELN LTF VPS9D1 SLC7A8 HSD17B14 APAF1 MED19 CIMAP1D TPRKB MAPKAPK2 KMO C8B WDR54
PIEZO2 CPM PAICS GAMT STRC TBC1D2 GGH ETV1 CCND1 AP2A1 LMX1B NUMB OCA2 ZNF687 RBFA FAAP20 POLD4 NRN1L U2SURP RASAL3 GPR142 NFIL3 ODF2 ZNF521 SHISA2
CD37 CYBB RHOBTB3 RHBDF2 PCP2 DTX2 DACT1 PER2 VWA3B TESK1 STRA6 MAD2L2 QPCT HIVEP2 PTCHD1 GRB7 DNAJA4 OLFML1 NEUROD1 WDR82 CHST9 PLCB4 ASIC5 CA4 ZDHHC18
TRPV4 CCDC63 GLB1L2 TXLNA CD7 GSKIP AGPAT2 F5 ZP1 ID3 TRPC5 ZNF473 MID1IP1 NANP KHNYN NRM PIEZO1 CELF4 ARHGEF19 POU2AF2 ROMO1 PSMD10 CD151 GSTK1 NKAP
ACER2 UBN2 MS4A5 AIFM3 CEP15 CDKN1A F13A1 NDP ADGRF3 PSPC1 TBC1D8 CD2 RAB5B NUMA1 CHRND DUSP13B KDM3A CCDC33 TRPC3 MTHFD1L KIRREL3 SMARCD2 GNG13 GLIPR1L2 SOSTDC1
FOXA2 NUP107 KLF11 NOTCH2 ZNF174 IWS1 PRICKLE3 ASB2 SHPK ZMAT5 TIMP4 ATP2A3 AP1G2 MCHR1 TMEM44 NUDT12 CNTF TBL1X TSSC4 THEM4 POU5F1 DUSP10 ADGRA2 SOX9 IL13
SLC16A11 SYNE2 CCDC126 KNDC1 MPIG6B TTLL3 POMC NEUROD2 IGF2BP2 ATL2 CHRNA9 PAXBP1 PINX1 PTPRR CASQ2 LGR5 ARAP1 FOXP4 GLS2 SLC4A4 LALBA NT5M OSM ABLIM1 PCDHGA7
SMOX SLC1A6 MANSC4 CCR8 PDE5A LOC100507656 NRTN C6orf141 ASPH PTPRZ1 GRID2 CLDN1 FAM107B KCNC1 ALS2 PAX6 ZBTB39 NIPAL4 INPP5E OR1N2 PLCB3 TKFC PCSK6 BHLHA9 CEP76
GPR108 C9orf78 ROR2 NPL CREB3L4 COL4A5 SETD2 POPDC1 SLC9A3 ANXA6 RABEP2 ELAVL3 PSD2 RNF207 PPIL4 TAF3 TMEM108 MELTF CLEC12B LGALS3 SEPHS2 LCAT TJP2 POU2F1 HSD17B2
CD9 C8orf76 SF3A1 RDH11 IL12RB2 MTSS1 CDK16 GPR63 AMBRA1 MCCC2 GP1BA ZMIZ1 DIDO1 CDC42BPB MTCL1 DIPK2A ZBTB22 CNPY1 TCN2 RNF19B SLC7A10 KCNT1 ETS1 PLPP6 B9D2
LGI4 GCM1 CCR6 ACMSD PCDHGB5 SPINT1 GRIA4 RIC1 DNTT STK17B DHTKD1 PCNX4 EDAR ANKS6 FSHR ACOT2 STRN3 SLAMF9 ARHGEF17 WRAP53 PSCA CDC42EP4 PLEKHD1 LTV1 XRN1
OTUD7B NOTCH3 EPHX1 FXN MYH14 PRPF38B SEC14L2 HIPK2 APLP2 APPL2 IFFO1 SPATA46 TEK LMBRD2 ASB5 NAAA FCER1A CNIH4 KIT C9orf85 THYN1 LHX1 TFAP2B HTRA1 TAF1C
HIF3A TIMM17B PTGIR HOMER3 TGFB3 SYNDIG1 FMOD C1QL2 PALM GPC6 HBEGF PLEKHO1 S100A9 DPF3 TCF20 RETREG3 MMP23B ACE TRMT5 PHACTR4 PGLS C2orf80 GABRA6 GDF10 FKBP7
TMEM243 PXMP2 TEX261 FBXO46 ZHX3 SMARCD1 CORO2B TMEM266 REV1 JARID2 B2M PHYH GAREM2 UCMA GTF2E2 LXN ZNF790 CHN2 WDR43 NIFK AUP1 SH3BP5 HSPA12B EPN3 SVIL
PHACTR2 ESS2 USP36 SOST METAP1D HILPDA PLA2G6 CBFA2T3 CHIT1 MPEG1 DGKD ALKBH5 IFNE BMP6 SMG1 GATA6 NRAS RNF213 UBE2L6 TBC1D4 ADGRG4 EFNA1 CDK5R2 RTEL1 PAQR6
SNRNP40 METRN GRM4 RDH5 FNDC10 MS4A3 PI15 ECM2 SNRNP27 KRT18 BTF3L4 SLC13A4 ABCA4 TMEM69 SCN5A GGN TOLLIP SIRT3 MCOLN1 GOLGA7B MRC2 HYAL4 WIZ ARL11 TMA7
LGR4 PLPPR1 TXNL4B MC3R NOL10 SLC29A4 ACAD8 CRHR1 DELE1 SLC39A12 PSEN2 SNAI3 SLC9A5 RAB43 FBLN5 CDC42BPA LHPP ZFAND4 PTCHD4 LSM2 COL27A1 ADRB2 POLR3E GMIP CDK5RAP2
FZD4 SPTA1 UBE2M NHERF1 THAP2 MIA3 A2M CD248 CRYBG2 CCNB3 SLC35C1 RASSF2 ZNF488 ACKR1 ARHGAP5 SLC47A1 SNED1 COX6B2 ANGPT2 EFCAB11 CPN1 PLTP ITCH PTGER4 CLDN2
DAO TMEM221 PLEKHO2 GBP2 ORMDL3 TMEM179B SLC20A2 SELENON SAA1 CYSLTR1 PI16 MAN2A2 CSDC2 FAM174C GPR34 YIPF6 COL8A1 DCBLD1 GIT2 ARHGEF37 TPK1 DFFB ARHGAP26 PRM3 SIRT5
HEY1 ZNF641 HTR5A AGBL5 ANXA9 AP5B1 BAZ1B TSPAN11 DMRT3 ZNF175 COA5 CALHM2 KATNB1 CLDN17 SLC1A3 PRSS23 PLXDC1 ROBO4 CLDN5 ZBTB7A TNFSF12 MAP7D1 GARIN5A ANAPC13 NOL11
MYO10 B3GALNT2 DNM3 GJD4 CBLL1 DNAJC15 PDP2 RS1 GRIK2 KCNK13 CDIN1 JMJD6 RBP1 CCDC85A BSPRY SLC2A5 UBL3 F9 HEMK1 SUN1 LCORL NEB ZNF282 PAN3 CADM3
AP3S2 UAP1L1 ACAT1 BNC1 NAA30 BANF2 MST1R JPH4 GHSR CEP126 ENDOV TMEM230 MRGPRF ZNF280B CDH3 CNTFR FZD9 COL2A1 PAX2 TAX1BP1 UNK AQP4 NIPBL TMEM186 CSRNP2
SSU72 E2F1 COL18A1 ASPN C16orf86 PHACTR3 CIPC ST6GALNAC2 ZNF445 CYP2C8 NTN4 MAP4K1 GOSR1 MYBL2 CERK EDNRB CASP7 RNF34 FREM1 SYT1 CRTAM CEP192 PROK2 KLK12 DIPK1C
DSC3 SYBU MED13 E2F8 MDFIC PSMB8 CDH22 FETUB ZFP28 ELK3 SOX14 DRP2 COX11 POGK CGRRF1 NME3 NT5C2 SEC14L4 CCDC59 SPOP AGMO EXOC3L2 PCDHB1 IL1A ZFP42
ALDH1L2 UPK2 CCDC106 RLF PLCXD3 SPTLC1 MRPL55 HSD17B12 KANK2 SLC24A5 SLC16A4 ADGRG7 LYSMD3 CNOT3 CHRDL1 NUDT9 TRMT9B RNFT1 TWIST1 SSC4D VSIG1 ADCY4 EMX2 KDM6B INPP4A
GATA2 HEYL RBM47 PCDHB8 REC8 PHC2 LIN7A RAPGEFL1 AGFG2 AP1S3 POLE2 HEY2 PDCD1LG2 SP110 RHOG RNF182 C1orf115 LUC7L3 TMEM109 PTAFR NRROS GJB2 HTR3A COTL1 LARP6
FOXF1 SPARC SPINT2 IL1R2 ERLEC1 GAL3ST3 VAMP4 RNF183 CLEC11A AFF1 SCGB1A1 LOXL2 CFAP119 CXCR4 THOC2 CKM PLA2G10 ADAMTSL1 TRMO PTGIS GSAP C3orf18 PBXIP1 ZNF580 GLMP
CYP2C18 TRIO FASTK SDR9C7 KIF13A CFAP96 SERINC2 RNF112 CTBS ERBIN YIPF4 DLL4 ASGR1 PPP1R14D NAV2 PGPEP1 KDM5C SP2 C20orf173 NAALAD2 ZWILCH ZBTB24 ACTR1B TRIML1 SCO1
SSC5D STAC NUP153 FBXW8 SRM LATS2 CSRP2 ITIH5 METAP2 VEGFA TDRD9 FGD3 HOXD4 RAD51D ACTR6 HSD11B1 BPIFA2 TP53I11 GFOD1 CAPN13 OSTN CLCN3 CILK1 FAM181B SNRNP200
FIGNL1 FSHB PFAS HHIPL2 PPP6R2 PUM2 OAZ3 RFX2 EN2 TNMD CEP72 GNAT3 NMD3 MRGPRX3 FXYD1 MRPS24 ARMH4 SLC41A2 MORC1 LOC100129520 NWD1 HPS4 MYBPC3 MEGF10 CBY2
CD6 HP CDHR5 NGFR TXNDC2 ADGRE1 POU2F3 VPS13B NUP188 HCN4 CNTLN FKRP HIBCH KCNMB2 FAM78A CCDC157 NCOA2 ZKSCAN3 REV3L RBM39 HOXC13 SEMA7A PPIC HOXB5 EVA1C
FOXK2 GNMT CCL19 HDAC8 UBASH3B PHOX2A RARB COXFA4L3 SMARCC2 PAN2 ZC3H3 ARID5A FARP1 CCNT2 PLCB2 ITGA6

Low expression (163):
OSCP1, COA8, CER1, MTNAP1, FST, TRAPPC4, DENR, BCR, NPB, TCERG1L, PTP4A2, VCPKMT, BCAS3, FAM228A, BIN1, CFAP20, DPYSL5, ZNRF4, MAGOHB, SPATA9, STAU2, FBXW2, SEC31A, ZDHHC22, SPDEF,
RTL1, BCL2, PRDM4, FAM3C, VSTM2B, GMNN, ZNF839, SMAD4, TMEM41B, VAC14, ANAPC7, DENND1B, NUP205, SF3B1, MAGEB16, STX12, RPL27A, PKMYT1, FCN1, CRELD2, FBXL2, LIN7B, GPSM3, CHMP1B, PROKR2,
TMEM67, NUDT11, ARMCX5, NR0B1, FSCN1, SOX11, CPSF2, SLC25A51, SRP19, COPG2, RGS17, CREG2, MRPL19, TYR, KISS1R, LIPH, CLSPN, PPM1G, XKR9, HAO2, BMPR2, PBDC1, MID2, AFF3, SMURF2,
DPYSL2, SNTG1, FAM151B, TLE1, RAD51B, ELFN2, ANAPC2, COX19, TAF15, ZFYVE16, ATG5, ADHFE1, EHF, ASB7, ALG5, PRPS1L1, CACNG4, PITHD1, DDHD1, RPS18, ASB4, BRAP, ELOA, THAP4, FARSA,
GDF15, FAM171B, CACNA1B, HMMR, PRMT1, TAC3, ANKRD11, RAD52, ZNF773, AP1S1, MRM3, BANK1, TMEM179, MAPKBP1, NEIL1, CHP1, LMLN, ESR1, UBR4, TTC7A, RAN, SHCBP1, ZSCAN12, ARMCX3, RACK1,
MARCHF5, PM20D2, SLIRP, MOCS2, TGDS, EMC8, CSMD3, LY9, RNPEP, PPM1N, RPRD1A, USP14, TGM6, KANK1, BCL10, CAMKK1, OR56A3, PPP1R12A, KEAP1, WRNIP1, AIPL1, PPP2CB, UVSSA, ELP3, AMPH,
PPID, CCDC34, FAM81B, NUP160, MAP4K5, KIDINS220, ERH, NOL6, SUB1, TWNK, PRPF18, MYL12B, SEMA4B
